GO term: positive regulation of T-helper 2 cell differentiation
Species: Bos taurus
Database: Gene Ontology annotations
Description: Any process that activates or increases the frequency, rate or extent of T-helper 2 cell differentiation.
Identifier: GO:0045630
Synonyms: up regulation of T-helper 2 cell differentiation; up-regulation of T-helper 2 cell differentiation; upregulation of T-helper 2 cell differentiation
Parent terms: is a positive regulation of immune effector process; is a positive regulation of type 2 immune response; is a positive regulation of T-helper cell differentiation; is a regulation of T-helper 2 cell differentiation
Regulates: positively regulates T-helper 2 cell differentiation
Aspect: biological process
Evidence codes: ISS sequence or structural similarity

Genes annotated directly (1):
- NLRP3 (NLR family pyrin domain containing 3): involved in, ISS
